Organism: Danio rerio
Source: singleCellBase
Tissue: Ventricle

Markers, PMID 32341028 (1):
- MF20

Cell type: Myocardial, Ventricle
Papers: Runx1 promotes scar deposition and inhibits myocardial proliferation and survival during zebrafish heart regeneration
